GO term: phosphatidylinositol lysophospholipase A1 activity
Species: Danio rerio
Database: Gene Ontology annotations
Description: Catalysis of the reaction: a 1-acyl-sn-glycero-3-phospho-(1D-myo-inositol) + H2O = sn-glycero-3-phospho-1D-myo-inositol + a fatty acid + H+.
Identifier: GO:0120561
Synonyms: phosphatidylinositol lysophospholipase A1-type activity
Parent terms: is a lysophospholipase A1 activity
Aspect: molecular function
Evidence codes: IEA electronic annotation

Genes annotated directly (1):
- abhd12 (abhydrolase domain containing 12, lysophospholipase): enables, IEA
